Organism: Xenopus laevis
Source: Gene Ontology annotations
Aspect: molecular function
Evidence codes: IEA electronic annotation; ISS sequence or structural similarity

Genes annotated directly (2):
- jade3.S (jade family PHD finger 3 S homeolog): enables, IEA
- rgn.L (regucalcin L homeolog): enables, IEA; ISS

GO term: gluconolactonase activity
Catalysis of the reaction: D-glucono-1,5-lactone + H2O = D-gluconate.
Identifier: GO:0004341
Parent terms: is a carboxylic ester hydrolase activity
